# Microcephaly

Organism: Homo sapiens
Source: Harmonizome dataset CTD Gene-Disease Associations
Set type: disease
Association: gene-disease associations by manual literature curation
Measurement: association by literature curation

OMIM mapping confirmed by DO. [SN]. (Human Disease Ontology, DOID_10907)

Genes (1153):
ERCC6 TSEN54 STAMBP TSEN34 CASK FOXG1 TCF4 TUBG1 KIF2A PLK4 PNKP BUB1B PQBP1 DYNC1H1 MIR17HG CEP63 DNM1L ORC1 WDR62 KIF5C SLC2A1 TSEN2 KIFBP FAS PPP3CA
BCL2 AKT2 NRP1 CAPZB GSTP1 NUCLEOLIN GABRB3 VCL BAX TANK RGS4 TKT PDIA4 MAP2K2 GRINA EFNB1 XIAP AFP TGFB2 JUN CCND1 GSTM1 CTSB CHDH IGFBP2
TF PBX3 S100A4 IGF1R ZBTB16 DEPDC7 ABCB1 COL1A2 CP IFNG SHH GRIA2 FOXA2 TK1 CASP9 MAPK3 GPER1 BMP4 NHERF1 SLC2A2 MAPK1 SERPINE2 TFPI GSTT1 LYN
ARHGDIA EOMES OGFRL1 HSPA8 GRIK2 TNF EGR3 FOXC1 GRIN1 LDHA TUBA8 ENAH ITGB1 TGIF1 TNFRSF11B APAF1 GPX2 MTHFD2 MCM7 RPSA PLPP2 RELA PER1 SCN1A ADAMTS9
NCALD NFKB1 CCNG1 CRABP1 BCL2L11 CFLAR COL1A1 ALDH1A1 EFNA1 CCND3 COX6C MYC S100A10 ABCG2 SLC4A8 PARP1 RRBP1 CASP3 EDNRB TNFSF10 FYN GSTA1 UGDH TAT ME1
PLA2G12A IL10 CBS HOXB4 NCAN ALG3 COL9A1 SERPINC1 CDK5R1 RRAS EZR NUPR1 TP53 HAND1 OLFM1 STAT3 RBP1 PER2 BUB1 MARCKS CYP2B6 HDAC3 RAPGEF4 TCF7L2 BTG2
RUBCNL ATF4 NR1I3 GAP43 HSPA4 EIF3A MEGF10 DSP DSC2 SCARB1 CDK2 CD44 RNF115 HAND2 FN1 IGF1 ANXA3 CYP26A1 UNG PBX1 PIK3R3 BCAR3 AIFM1 LRRN1 YIF1A
RRP15 DDIT3 MRAS ARL6IP5 SMAD2 NEFH BDNF CKB FOS CYP1A1 CASP8 SLC1A2 SPON1 EIF4G1 RGS13 PRPF18 SIN3A BLM GFRA1 CITED2 ITPR1 RND2 PRSS35 NFKBIA UBE2C
SLC10A1 MYLIP PNRC1 GNAQ CDH2 SCG3 STK24 INSR SLC7A2 GAD2 SOX17 TUBA4A MBP INHBA MAP1B TRAF2 MTPN GNB4 RAB3C CCNE2 PRKCA TOB1 NR2F1 RBBP4 SRC
TRADD GUCY1B1 FBLN1 LIN7B HOXB6 MLF1 AIF1L RYR3 SH3BP2 WARS1 COL5A2 FBXO5 ACTG2 WIPI1 MAP2K1 NCOA3 GABRB1 HNF1A PRDX2 HSF2 HSPB2 GRM3 KMT2E LRRC32 CCN2
GADD45G IGFBP5 PTCH1 PLTP ADH4 EFNB2 VEGFA RARB SPARC G6PC1 JUNB POSTN PURB DCX NTN4 PLAT H2AX PTEN BAD PIK3R1 LGALS3 ABCC3 PDGFRB COL2A1 TLR4
REST EFNA5 C1QTNF4 GYPC RELN CALR NR2F2 PPP1R12A NRXN3 ACIN1 SEPTIN9 GLUL CHRNA4 XRCC5 BCL2L1 GUCY1A1 HRAS TFRC RAD51 S100A8 PHLDA3 ABCC2 MCM10 NFIB TK2
PLLP TMEM45A MYL6 FABP6 EHD2 RERG DVL1 MAT2A RB1 RARA ANXA2 RHOA KRT18 CYBA ARNT PPARGC1A UPP1 KLK6 CAT MANEA LIMK2 NAA15 TGFA BLVRB WNT5A
ALCAM LPIN1 GXYLT2 GRIA4 RHBDF2 PIK3R2 GPRC5C BORA CUL4A TSPAN4 PRDX1 SYP GH1 ACSL1 TH NES TAP1 PTPRZ1 DNAJC9 HSPA1A AP1S2 WNT5B TENM3 CDH1 HSPB1
NRIP1 SPTBN1 KRT8 HIF1A ATRX KPNA2 PRC1 SH3GLB1 DLG4 CRIM1 MBD2 CXCL10 EIF5 PPP1R15A COL3A1 F10 MSH6 BMP5 MEIS2 EPHA4 PKIA ARHGAP26 PALS2 TENT5C HAT1
HAO1 OPRM1 CBR3 ACTG1 IFIT1 SDC4 TUBB3 MAOA CIAO1 UGCG BAALC EIF1B TSLIG1 PPIL6 CNR1 LRBA SYT1 TUBA1C MAP2 NFATC4 BAIAP2L1 CAMK2G DDX6 PITX2 ASS1
NME1 MYO5B GSTA2 CRYAB SNCA SLC1A1 ARC BNIP3L MMP13 PCK1 MGAT2 GCLM F3 ENTPD1 F11 ARL4C PRPS1 CXXC5 GAS2 LAMA4 DRD2 TXNRD1 EPHX1 EPYC ADCY6
UCK2 KLF12 STXBP1 PRKCQ DNAJC12 SLC22A7 PRICKLE1 ABCC5 DNMT3B HAL HGF HMGCS1 GSTM3 CHEK1 CDC25A DUSP5 PLP1 GNAO1 INA MYOF ST3GAL6 C6 CPD ATXN1 SMOC2
CLTB ACTB PPP1R1B PPARG ATM CKS2 FGF8 MYL1 ARHGEF3 CYP39A1 SORBS2 HHIP PFN1 CENPU FNDC3B PMAIP1 SAT1 EEF1A1 GSTO1 KCTD12 SOS1 AR FKBP1B HOPX ARID5B
PRKCI ITGA1 PMP22 MMP3 PDCD4 BAG3 UCHL1 MAP2K6 CX3CL1 MSH2 CTSD CYP2A6 TSLP UBE2D2 NAV2 TFDP2 MID1IP1 P4HA2 NRTN EGFR SLC16A7 SON SLC7A5 CREB1 JAK1
EPHA8 SLITRK5 ABCC1 GPX1 NPTXR PAMR1 HSP90AA1 ZCCHC18 NFYB PKP2 L1CAM PPP2R2A KRT19 ALDH2 TPI1 RHOQ CYFIP2 EFHD1 PLCE1 TRIB2 DPYSL3 LMO7 PTPRO PHB1 DHCR24
GFAP SERTAD1 RPN2 CDKN3 TSPO SRRT RECK SULT1C2 GHR CDC25B AHR RARRES1 MFAP4 MYO5A CDC34 OPRK1 CTNNB1 FADS2 NR4A1 IFI44 TFAP2A AK3 CA12 ST13 TGFBR3
GARS1 HDAC5 PDE4B NEUROG1 TMEM184B B3GALT1 AKR7A3 CREM HMGB2 RPE GAD1 BHLHE40 CDX4 GSN ATP23 IGFBP3 COL6A2 KDELR3 GNA13 CAMK2N1 PTPRK ST3GAL1 CADM1 HSPD1 FOXO1
HBB SELENOP TIMP1 CDC6 GCNT2 CCN3 EIF3B POU2F1 SYNE1 IFRD1 B2M LSS CALM2 DCT HSD17B6 MGARP GM2A SOD2 ARHGAP28 SIX3 PRDX6 MCM2 UGT2B17 SHMT2 ENPEP
MYH9 CAV2 FLNB LIPA GINS1 THRA SLC40A1 EIF2S1 EIF2AK3 GRB14 PCDH7 BMPR2 GLDC H19 HMOX1 HSPE1 HSP90AB1 SRGN USP39 ABCB7 FSHB MORC4 GLRA3 CBLN1 ZNF148
ATOH8 PCDH8 TMEM64 NGF CDKN1C SLC25A53 RAD51C COL12A1 MKI67 PDLIM1 KPNB1 MIR493 PDPK1 WFDC2 GPAT3 RHOB CYB5A FMO1 NR3C1 FGFR1 SLC2A3 CEP55 KMT2A LAMC1 DCXR
TP53INP1 FOXQ1 TAGLN ALAS1 FLT1 MCOLN3 MYOZ2 LOXL4 ASMTL SNCAIP ABHD15 FAM89A OSBPL5 TPT1 FKBP5 ENPP1 IRF9 ESR1 C9 PCSK5 DST PRKACA BAMBI LOXL2 AXIN2
NOCT ATP6V1A HSPA5 NOS2 FGFR2 RFC4 SMC4 TPM1 SPRY2 PSMB2 MB ROCK2 SLC4A4 IHH TUBB2B G6PD FDFT1 FOXO3 CYP2C19 GRM1 SENP7 RPS6KA1 RBM43 SMC5 DHFR
CASD1 DYNLL1 CHKA OLFML3 SWAP70 COIL PAFAH1B1 TMSB15A CTPS1 IER5 PRMT1 IFITM1 CSRP2 HDGFL3 GINS2 POMGNT1 SLC75A1 DIPK1A IL6 EGR2 CTSH PDE4DIP RGS5 PLSCR1 PA2G4
XDH CLU VIM TST SAP30 MTUS1 LGALS3BP TCF19 CA3 ELF3 DHPS CREBBP CRHBP MAN1A1 LARP4B NTM CTSF CCNT1 AKT1 SFRP1 PSMA1 SNAP25 MCL1 PRSS8 FOXP1
AKR1D1 CEBPB CYCS DEPP1 HBEGF LUM SLC16A3 PAICS SRM CPS1 GRHL3 CEBPD EFS USP53 ATP6AP1 STUB1 PI4KB PAQR8 PUM1 MAP4K5 ADAT2 MDFIC SOX3 PLEKHG3 MPHOSPH9
MANSC1 RRP12 CHP2 ROCK1 MT1E RTL3 SNAI2 KYNU POLA1 ADORA2B MAFF BNIP3 NFE2L2 KRT5 CRABP2 CDKN1A NRAS GRM5 UBE2I RPS6KA3 TNFAIP3 GABRA1 OGG1 CD40 DUSP1
WDR5 TAGLN3 FZD3 CAB39L PRKCE PPP2R2C CYP4F3 ASB9 BCOR MYF5 NIBAN2 SEMA3E BNC2 IGSF8 CBX2 LDLRAD4 REEP1 RAB2A FMN2 SYBU NXPH3 CYP26B1 CPE CIDEA SMOX
CA2 ASAH1 S100P EGR1 ACADL CSNK2A1 EBP ADAM17 GEM SLC39A8 ADD3 EPO MET ZFPM2 IL33 EPHX2 THBS1 UBL3 PTK2 VRK2 MVP BBC3 DEPTOR SYNPO2 MYOM1
NARF S1PR5 GPSM1 MPP1 FAM110C PRR16 ADM ID3 ITGA2 PAH PNP NAP1L1 RND1 KRT17 CYBB RAC1 NOL3 CCL2 IL2 MAP2K3 IFNGR1 EPB41L3 EMX2 ACTC1 GRIA3
MXD1 RFC3 AHNAK CELA2A SERPINA7 SCD APOB EYA2 KIDINS220 DNAJC15 CLASP2 CDC73 MED14 SAT2 GPR88 DUSP6 HLA-G RICTOR AMFR PLEKHH1 GREM2 NRG4 EYA1 SERTAD4 PPM1K
ALB TGM2 SMAD4 PAX6 HNRNPA2B1 NR5A2 ARRDC3 MYBL2 MIR380 EDN1 SLC7A11 BACC1 ASNS LCTL CDCA8 COL6A3 ACACB PLOD2 SPRR1B RNASE4 RASD1 LIFR CRTAP CUL4B CDC42EP5
NFS1 NTNG1 RPL36 CABYR ABI2 ADCY1 SREK1 HDAC7 KDM5A PRPF40A UBE2S MAPRE3 EPHA3 TMEFF2 GRM8 FGF4 DNM1 BID SPAG4 SC5D ANGPTL4 SPTAN1 ABAT RRM2 KLHL24
IRS1 CCN1 IGF2 SRXN1 SHC1 YWHAE SLCO2B1 DAB2 GPD1 BIK VASP TRIB1 SPC25 ANXA1 CCNB2 CCNA2 ADCY8 HOXA2 GNG4 GGCX POLR2F RGS20 FMO4 ULK2 CYP2U1
SH3PXD2A MTF2 TNNC2 PEG10 FNDC5 RORB FUT4 NEB STRIP2 ELMO1 SNX9 ATRNL1 CNKSR3 ZKSCAN1 CENPW AGFG1 UBE2V2 PRL TRIM14 CYP3A7 FHL2 EGLN3 ECT2 ATP2B1 OLR1
CYP3A5 CHEK2 INSIG1 SLC25A22 MEOX1 EFNB3 SIPA1L2 ITM2C GAB2 HLA-E SH3YL1 ALPK2 UNC13B NETO2 CUL5 HAPLN1 HS6ST2 CDON YWHAZ PRICKLE2 DNER NDRG2 SRP72 SLC1A5 OAZ2
FEN1 HSPA1B AXIN1 MAFB DRD1 BAK1 RGS16 POU5F1 MIR369 PTGS2 AKAP12 EIF4EBP1 ZNF518A NBPF10 RPE65 GPR19 ALDH7A1 NRIP3 FAM234B POU3F1 NDRG1 SOCS3 CAPN1 OS9 METRN
DDX39B TMTC4 ACTA1 EPHA7 CBX1 STAMBPL1 SLC27A2 IRF7 SLC66A3 C3orf70 SLC30A10 RASSF5 ECHDC1 UBE2QL1 YPEL2 ATF3 SLC29A1 AREG LBP GATA6 MAPK14 FOLR1 E2F8 SGK1 RDH10
RBP4 DHRS3 EIF1AX LDHD PRODH2 TINAGL1 IKBKB KITLG ISG15 MAF SFPQ WDR12 GABRP PJA2 CYB561 GCA RPS9 TRIM25 LPGAT1 WLS CLEC11A RALGPS2 JADE1 CXCR4 IL4
MMP2 GBP2 CFD COL18A1 MYCN ADA GATA4 ENO1 XBP1 IL1B CCND2 UGT1A1 E2F1 SLC12A2 MEIS1 KLHL7 CCNF ADSS2 TCF21 FZD6 SEC23A ERRFI1 SLC48A1 ARL3 DAPK2
CEP57 TAOK3 DNAJC5 KAT6B ACTN2 TLE5 SGCB TRIB3 TOMM70 PEX2 APOBEC1 HEBP1 BCL2L13 CLIC5 RPRM LARP6 LCN2 RRM1 AQP9 NCOR1 CFL1 ACHE MGMT SP1 LEPR
EREG HSPB8 PTGDS

Link: http://ctdbase.org/detail.go?type=disease&acc=MESH:D008831
